Organism: Homo sapiens
Source: Probes & Drugs

Targets (6):
- FFP: biochemical pActivity 4.65
- MAPT (microtubule associated protein tau): biochemical pActivity 5.15
- NPSR1 (neuropeptide S receptor 1): biochemical pActivity 5.0
- POLB (DNA polymerase beta): biochemical pActivity 5.15
- RORC (RAR related orphan receptor C): biochemical pActivity 4.92
- TSHR (thyroid stimulating hormone receptor): biochemical pActivity 4.4

Compound: WAY-626239
